Transcription factor: ZNF486 (zinc finger protein 486)
Species: Homo sapiens
Database: ChEA3, Enrichr query co-occurrence library
Content: the 300 genes that most often appear with the factor in gene lists submitted for enrichment analysis

Co-occurring genes (294):
ZNF430, EGR1, IL18, ZNF682, NCOA3, ZNF738, PNPT1, GJD3, ALPP, ZNF626, ZNF14, PDE4C, BHLHE40, HSD17B7P2, DAPP1, ZNF93, SLC16A12, SHCBP1, HID1, AHR, TXNIP, ORC6, ERAP2, ZNF253, MCM8,
ZNF737, XTBD1, AURKB, BASP1, INIP, SLC25A51, DDR2, LILRB1, ZNF90, BLZF1, ZNF43, CDAN1, SLC2A3, PRXL2A, OCIAD1, PPA2, ZNF549, DUSP19, RPL7L1, HERC5, TCAF1, PXDN, MAGT1, IFITM1, IFITM2,
F2R, ZNF85, LILRB3, ADM, N4BP2, EPRS1, IER3, IFI6, POLR1B, CYP1B1, GABPB1, FKTN, USP49, AIRE, DDIT4, ZNF652, CREB1, XRCC2, NUBPL, DUSP12, AKR1D1, FOS, ITM2C, H2BC12, SLC38A1,
ZNF493, BTG1, TMEM17, VCAN, ZNF69, MT2A, ANXA1, HACD4, AHNAK, ZMAT3, FKBP14, ROCK2, EID2B, CKS2, XPNPEP3, GDF15, VIM, CSTB, IFITM3, IGFBP5, SOX4, DNAJC28, MCMDC2, ZNF91, JUND,
ZNF223, CFLAR, IL17RD, ZNF100, MT1X, CSF2RA, ZNF786, THBS1, DDX51, MSH3, NLRP8, PHGDH, CCBE1, LRRC37BP1, SERPINB8, ZNF429, LRIG1, NIBAN1, MBD4, MRPS12, SGK1, RGS2, EPCAM, PCLAF, TNFRSF21,
ID3, CD24, ITIH5, HAUS2, PDCD7, CCL2, MX1, CCND1, S100A6, MYC, LITAF, NFKBIA, TGFBI, S100A4, SLC44A4, ZNF394, BIRC3, AKR1C3, TMEM267, HOOK1, TOP2A, HSPA1A, SLC22A5, CDKN1A, GPNMB,
TUBA1A, B2M, GBP2, SPINT2, TIMP1, CD44, CCND2, LPP, TRAF3, ACTB, CITED2, RHOB, ARHGAP42, CCN2, LDHA, EPSTI1, NDRG1, PMAIP1, ZNF141, MYOF, MLF2, ANXA2, CNN3, LGALS1, TUBA1C,
DTWD2, MRTFA, ZFP36, PABPC1, ZNF876P, IL10, HSPB1, RPL23, H1-2, CXCL8, MYL12A, ZNF506, MCM6, EMP1, CHST15, ETS1, LDLR, DUSP6, HNRNPU, MELTF, JUN, TGFBR3, PPP1R15A, SERPINE2, RBM47,
NOP53, H4C3, DPYSL3, HYPK, CXXC5, S100A10, SEMA3E, DLEC1, PLAAT4, IFI16, FGFR1, KLF2, SLC7A5, KLF6, BMS1P1, ABCA1, ISG20, PLPPR3, TMSB10, PCDHB16, SRGN, EIF4A2, RN7SL1, GALNT3, INSIG1,
TMEM106A, GLDC, IFI44L, ZNF681, TNFSF10, CHEK2, SORL1, EFNA2, FARSB, MFGE8, CCR6, ZNF714, ZNF107, ZNF257, VAMP8, ZNF483, CXCL10, ZNF708, ADAM19, FADS1, SLC16A3, RNASET2, DHRS3, RHPN2, CHRNA5,
TNS3, LONP1, CDCA5, ZNF273, CMKLR2, SLC44A2, SHROOM4, IFI44, MIGA1, ARHGDIB, MYO5C, SSTR2, PRNP, SINHCAF, PKN1, MARCKS, CLDN1, EZR, ZNF577, TMT1A, MTCH1, BTG2, EEF2, NFKBIZ, ZNF675,
ZNF674, FAM177A1, CENPF, HOOK2, APOE, CRISPLD2, DPYSL2, IFIT1, CEP19, IGFBP7, HNRNPA2B1, ARID5B, MT1F, METTL21A, TM4SF1, CDC20, ADGRG1, HMGB2, TOX4
